Antineoplastic Agents
Homo sapiens, Enrichr library PhenGenI Association 2021

Set type: genes mapped to variants associated with a trait
Resource: https://www.ncbi.nlm.nih.gov/gap/phegeni

Genes (280):
CRYL1, CACNA2D1, KIF16B, BNIP3P17, RPL22P7, ISCA1P6, KLF6, MIR4659B, RPS3AP23, RPL36AP45, SLC6A6, AHCYP5, LINC01153, ARHGAP18, DAB2IP, HMGB1P40, OSBP2, MIR3169, PRMT3, NCOA3, CHODL, CSMD1, MRGPRX1, SLC25A1P5, LOC100506098,
APOBEC2, HAVCR1P1, FOXI1, PPP2R5E, PRDM1, LINC01192, SNCAIP, LY9, ZNF731P, ELMO1, RPS6P4, NCOR2, DISC1, CFAP20DC-AS1, TOX3, TRIM64DP, SNCAIP-AS3, SNAP25-AS1, GALC, NKX1-2, UBTFL2, PTPN5, SIT1, SLC8A1, SMARCA2,
LOC101929200, RPL7AP40, LMBRD2, MIR1202, RPS16P2, RPL7P61, EYS, SLCO1B1, EIF4EBP2P3, FTCDNL1, ALPK3, CTIF, CAPN14, RNA5SP170, ERGIC1, NOX3, LOC101929241, MLXIP, TNFRSF1A, CLIC4P1, HNRNPA1P47, OPRK1, NRXN3, ZNF236, TSG1,
GAS7, ARHGAP44, RPL7P13, HOXC13-AS, ILF2P2, FLRT2, GTF3AP6, RAD1P1, ST13P20, PXDC1, MND1, NPM1P4, RPS10P14, PDE4D, LINC00919, SLC13A1, SH2D4B, SUMO2P2, MIR3975, LOC100129620, MIR8062, RPS18P10, BDP1P, MACC1, AGR2,
ZBTB7C, MAIP1, PRTG, ADAMTS18, TMEM18, BRMS1L, SCIN, IL15, DGKB, MYO1B, DKK3, LINC01149, ESRRG, GAPDHP71, GLIS3, RPS17P11, LINC00158, RAC1P1, METTL15P2, BABAM2, UBR4, MAML2, PRPF38AP1, FOXC1, DLGAP1-AS5,
LYZL1, SCARA5, PDE4DIP, ARHGEF4, RPL9P23, MIR3916, ADCY2, MTND3P1, FAM50B, LINC00906, MIR548BA, AHR, CSPG4P13, IFFO2, TMEM131L, RPL35P3, FXNP1, MATN2, RPH3A, NABP1, FRAS1, LINC01115, RYR2, GHR, SPATS2L,
P2RY1, HSPA8P8, MSNP1, ASS1P11, HMGN2P13, XKR5, ZNF43, SLC9A9, WLS, HRH4, MTUS2, IMPG1, SUMO2P7, RPL9P13, RPL21P93, SRSF10P2, LINC00662, HNRNPKP3, CYCSP17, LINC01029, CDH9, FHIT, KAZN, AGR3, CISTR,
RXRA, GPC5, RNU6ATAC, ZNF536, INPP4B, TAC1, MICAL2, TMEM106B, GATA3-AS1, ARL2BPP1, GPR141, HNRNPA1P57, LPP-AS2, RPL13AP3, ZYG11AP1, THSD7A, ZNF486, PPIAP14, LOC101928667, VAV3, INO80C, ULK3, LOC102723507, SLAMF7, ADCY8,
LHPP, LRIG1, ATP6V0E1P4, TSNAX-DISC1, PELO, HMGN1P11, CENPF, TRMT44, TFCP2L1, GNG12-AS1, ALPL, LINC00305, NSG2, SMARCAD1, GJA3, MIR1302-1, RPL19P16, PER3P1, SERPINE2, HTR1B, LINGO1, AKNAD1, MGAT4A, ZNF100, MIR155HG,
GSX1, PCDH20, ST8SIA6, RPL23AP27, FIGN, ANKRD7, KRT18P41, LAPTM4A, FAM124B, PPCDC, RAD17P1, SLC44A5, ATP6V1G3, RAB9BP1, ARL4A, LRRC8B, RPS26P30, CMKLR1, ELF2P2, FLNB, GALNT14, SOX6, DENND1C, TRABD2B, GLI2,
RPL21P79, NEK7, SLCO1A2, ZNF670, SPOCK3, CDH7, BCL6, ZNF670-ZNF695, FGD6, EBF1, COL1A1, LINC01103, GRM7, LINC00540, LRMDA, RNA5SP279, ASAP1-IT1, TIAL1, MTND2P19, NTMT2, SLC16A7, NUDT12, MTHFD2P6, HS3ST2, ARF4P5,
MIR2113, PITRM1-AS1, SPEF2, CYLC2, EXOC5P1
